Transcription factor: nhr-28 (Nuclear hormone receptor family member nhr-28)
Organism: Caenorhabditis elegans
Source: TFLink, small- and large-scale evidence

Targets (2864):
nipa-1, ttr-45, cct-2, pfs-2, cul-4, tsn-1, spp-3, nhr-122, sop-2, nhr-232, zip-6, hda-6, ucr-2.2, ugt-25, nmad-1, mtr-4, wapl-1, sdc-3, cdk-11.2, unc-14, alh-1, nhr-57, tars-1, pgp-14, nhr-154,
ugt-32, ttm-5, hum-4, ugt-39, lipl-1, rrsr-1, aqp-9, dhs-8, dif-1, hphd-1, fbxa-35, aqp-4, spp-8, trr-1, mpc-1, glt-1, lin-5, pri-1, klp-11, let-630, cyk-4, anc-1, tost-1, clec-36, fbxc-23,
pde-12, ech-4, wrm-1, lin-40, sek-4, smr-1, cyn-1, szy-20, nhr-50, nhr-80, cor-1, drr-2, chk-1, txt-4, try-5, ippk-1, clec-241, attf-6, dcn-1, spo-11, ptr-15, tag-234, clec-205, cup-5, acox-1.1,
ifet-1, thoc-7, bmy-1, egl-44, ugt-52, orc-3, mcu-1, zip-4, nos-3, ccm-3, twk-5, fbxa-167, kin-10, tbc-6, let-413, adah-1, nas-10, nhr-228, eif-6, papl-1, abce-1, ugt-18, frl-1, glo-3, vps-33.1,
prx-5, cah-4, rpn-12, taf-4, rab-5, flcn-1, rrp-1, lin-38, fbxc-19, aqp-11, cpt-2, wht-7, asm-3, syd-2, pcp-3, sip-1, sulp-8, ekl-1, vps-4, nas-23, rab-3, let-391, nhr-123, anat-1, idhg-2,
nhr-59, daf-18, bud-31, chc-1, dnj-12, snr-6, spas-1, ctsa-4.2, pmk-3, ins-35, xdh-1, ugt-63, let-711, dhs-27, fipr-21, kel-8, fce-2, rab-14, catp-2, lido-13, smg-2, hyl-1, zak-1, ubxn-3, daf-3,
ocr-3, ugtp-1, usp-14, nhr-55, let-23, rps-6, lbp-3, gem-4, hcp-4, pdxk-1, rbg-1, gst-38, dhs-20, hst-6, math-24, rgs-7, sir-2.2, srd-35, skr-1, pola-1, akap-17A, cri-2, dhs-13, ipla-1, hpo-13,
rog-1, kvs-3, soc-2, bpnt-1, bicd-1, mob-2, nxf-1, crb-3, clec-169, pmp-1, rbm-26, cogc-8, nhr-58, pyr-1, aps-1, natc-1, evl-14, clec-204, ekl-5, rps-19, pcmd-1, ztf-9, gut-2, cysl-1, istr-1,
cebp-1, fipr-22, let-767, vamp-8, fbxa-51, col-62, elo-6, klo-1, elo-2, mdf-1, nep-1, vha-4, acy-3, nhr-62, eaf-1, clec-165, clic-1, ntl-11, obr-1, pyk-2, rpl-11.1, acox-1.5, rga-1, hex-2, srj-29,
ptr-13, rme-8, clec-54, rpl-21, zip-3, atg-16.2, str-7, nhr-258, prom-1, nhr-121, mrpl-12, oac-5, ins-39, imb-1, taf-10, math-21, shpk-1, nas-19, math-5, ifb-2, fipr-17, enpl-1, got-2.2, his-4, sft-4,
ent-7, mml-1, gba-2, fkh-9, math-34, rpb-3, gst-5, nspa-9, nra-4, ugt-45, epg-7, ugt-34, jmjd-4, drh-3, rae-1, uba-2, uggt-1, mif-1, ucr-2.1, col-65, mafr-1, cyp-34A7, pmp-4, gst-22, lec-9,
crn-6, tag-294, fat-4, dpy-30, abts-4, ostf-4, sor-3, nhr-168, mat-1, sym-4, rde-8, clp-4, nhr-237, twf-2, mrps-24, rbd-1, lec-1, asah-2, vps-25, pqn-59, alx-1, nstp-6, gcst-1, ddp-1, orc-4,
exos-3, fshr-1, nhr-184, gst-18, pat-6, lis-1, larp-5, fbxa-29, cest-27, pdi-1, let-721, ctf-4, dhp-1, rad-54.L, stt-3, lrk-1, tag-124, nhr-202, trpp-10, exos-4.1, sqd-1, clec-143, cgp-1, denn-4, ears-2,
sqt-1, vha-6, sym-3, asg-2, lin-52, blmp-1, nid-1, alg-5, cec-5, sptf-3, egl-30, dpf-3, ldh-1, cebp-2, gln-3, hosl-1, ints-1, pygl-1, sao-1, sqrd-1, abhd-3.1, rsp-3, cdr-7, prp-8, cyp-33C2,
mek-5, fbxa-63, ltah-1.2, ttr-44, nhr-86, rpl-35, dhs-14, smp-1, vps-20, gly-13, dur135, grld-1, col-149, prk-2, lin-23, trap-2, mrpl-55, npp-23, suco-1, rund-1, pes-4, nhr-47, nfya-1, rnp-2, atf-6,
srx-21, spk-1, hyls-1, clec-8, rbx-2, hpo-2, hsp-3, cul-5, sulp-2, eps-8, sys-1, sri-38, nhr-176, tyr-4, mtl-2, rbm-3.2, ard-1, prx-10, lonp-2, pxmp-4, pdhk-2, sph-1, dhs-26, nhr-172, npp-7,
cbp-2, ztf-27, ugt-28, dnj-10, tra-4, gpx-5, cyn-7, sftb-1, mrps-16, pch-2, clec-221, bar-1, cyp-34A9, nhr-53, dut-1, snrp-40.1, klp-7, rps-12, pals-19, rpt-2, aqp-7, acp-7, pcbd-1, mex-1, cyp-43A1,
magi-1, pgk-1, tub-2, rps-8, str-31, pes-5, ril-1, cyp-34A5, dhs-25, mca-2, aars-2, fdgt-1, lin-17, ect-2, spe-6, pfkb-1.2, lgc-25, aps-3, nhr-180, best-14, nhr-45, hpo-19, wrk-1, mom-4, spp-14,
tag-123, har-1, srw-7, bris-1, nra-2, ceh-83, dcp-66, ttr-41, spp-4, ehs-1, ttr-47, pnk-4, mix-1, atf-4, snx-3, pig-1, smc-6, unc-33, nstp-2, rcq-5, wdr-5.3, ergi-3, pfd-6, rpl-36, rpl-39,
vhp-1, rps-14, lin-29, rpl-10L, set-4, sucl-1, ego-2, gst-33, tsp-12, dnj-28, xpa-1, lin-53, hpr-17, nhr-106, pho-1, gpcp-1, snu-23, gld-2, elb-1, dcr-1, ugt-3, dnj-7, coel-1, ulp-2, lec-11,
tps-2, fip-4, rde-2, sid-3, dvc-1, zoo-1, vha-15, cest-2.1, ubxn-6, spp-16, spe-46, plpp-1.3, pals-34, strm-1, aat-7, mai-2, ced-11, scpl-3, elp-1, W01C8.5, rpn-11, fbxa-32, lips-5, emb-1, acs-16,
pafo-1, cyp-37A1, ire-1, dhs-9, tag-267, rga-8, vps-50, rsl-24D1, pix-1, nrd-1, mbk-1, acox-1.6, hsp-4, mrpl-37, ucp-4, mrps-28, fbxa-19, rft-2, clec-174, arx-6, fbxa-182, cdr-2, ocrl-1, nex-2, lin-24,
cdkr-3, rfip-2, alh-5, dsh-2, mboa-7, nhr-61, lys-8, tpa-1, hcp-6, cpf-1, pbs-2, aco-1, rpn-3, svh-5, ceh-79, twk-34, dnj-9, eas-1, far-7, snfc-5, lin-54, mps-3, scc-2, mog-1, rps-27A,
slc-46A, fbxa-209, atp-4, ptr-21, nurf-1, kars-1, phf-34, lin-1, fbxa-21, aakg-5, abt-4, sdz-1, csnk-1, spl-1, ceh-99, fil-2, rpl-29, jun-1, mig-5, gcy-11, dod-21, ncr-1, wwp-1, cyn-6, mrpl-36,
gid-8, ppfr-1, cgt-3, lron-10, rbm-3.1, chil-23, pho-9, rpoa-1, fbxa-164, nhr-107, tig-3, gbh-2, sdpn-1, rol-1, iff-2, clec-140, ari-1.4, sco-1, atf-7, ckb-4, tmed-3, ugt-53, cest-3, pms-2, rpn-9,
irg-4, puf-9, mom-1, math-33, fmo-2, ugt-50, mrp-3, cyn-4, cest-35.1, nhr-116, cpn-3, rps-15, peb-1, jhdm-1, sec-31, gsto-2, dnj-1, dnsn-1, cox-16, spe-41, dpy-2, asp-2, acox-3, ckc-1, his-3,
ttc-7, daf-2, cee-1, scd-1, hex-3, lin-35, mdt-18, atgl-1, pigb-1, zip-1, ges-1, snr-4, sek-3, snt-2, ads-1, trm-1, clec-60, pcp-2, cav-2, scyl-1, fbxb-96, str-39, dhs-7, enol-1, mdt-19,
igdb-1, sfxn-5, lbp-4, hach-1, bre-4, swsn-3, cutl-1, cJTB-like, htz-1, capg-1, snpc-1.1, ipla-3, viro-2, tcer-1, gst-12, sdc-2, cgt-1, rpl-36A, dnpp-1, pgph-3, lmtr-3, ubq-2, fbxa-157, gad-3, drap-1,
poml-3, fbxa-2, bckd-1A, mlt-3, oac-20, eif-3.D, cpr-6, ani-3, fbxa-127, crp-1, rsp-8, abhd-11.2, umps-1, apg-1, glp-4, gpcp-2, col-69, fbxa-219, abcf-1, mrps-35, slc-30A9, ifd-1, sld-2, bigr-1, cah-5,
lgg-2, atp-1, hrpl-1, rbx-1, affl-2, fbxa-60, ego-1, mogs-1, ugt-9, cnc-2, ain-1, abu-5, sem-5, crh-1, rpn-6.1, pitr-1, hrg-4, mrpl-28, asp-5, copb-2, spcs-2, cchl-1, mif-3, srv-7, sma-1,
rbpl-1, madf-11, cct-5, nhr-88, ztf-3, dli-1, lmd-2, cept-2, algn-5, lev-11, mppb-1, lem-3, bcmo-2, crt-1, algn-10, snr-1, math-10, msra-1, ncs-5, ilkp-1, guk-1, npp-6, dot-1.1, inx-16, maa-1,
ska-3, dhs-12, cest-9.2, nhr-193, dnj-20, rheb-1, rpl-7A, rsp-2, lin-7, inft-2, mut-16, inx-15, cyp-33E3, grk-1, somi-1, hsp-110, cdk-1, erfa-3, sma-5, clec-72, bath-42, tmem-135, ttr-48, arrd-3, nspe-8,
vps-60, sre-48, kcc-2, mrpl-17, vps-54, slrp-1, gpc-2, tkt-1, spat-3, aipl-1, otub-2, tag-340, cyp-33C7, gbh-1, rtfo-1, bir-1, acin-1, angl-1, taf-3, tbc-11, clec-102, daao-1, stc-1, srx-125, nhr-219,
nob-1, rps-3, let-19, dhs-4, tsp-21, abhd-12, srh-17, rps-27, cyp-33E2, smp-2, hel-1, vab-19, asp-9, pole-4, uda-1, cest-26, din-1, nlp-33, bath-25, unc-115, tbx-2, chil-13, trap-1, fil-1, dgn-1,
dlat-2, ugt-58, tbx-7, crn-7, pals-22, hgap-1, sec-15, nsy-7, rpl-19, dhs-18, chd-7, aps-2, agl-1, ceh-38, aip-1, trm-2A, pqe-1, pcn-1, dhhc-2, ttx-7, tag-30, kup-1, perm-3, let-522, pan-1,
clec-5, fbxa-74, skn-1, cct-7, vav-1, plrg-1, nhr-117, slc-25A29, col-72, npp-3, daf-22, cpr-3, lido-7, fasn-1, tag-196, mars-1, col-93, rpt-6, prdx-2, tin-9.1, col-184, nhr-153, sec-16A.2, nhr-210, xpo-3,
ymel-1, gsy-1, figl-1, ain-2, hpr-9, eel-1, fbxa-176, exc-5, nog-1, vars-1, vpat-1, cyp-33C4, npp-8, lin-42, mcm-6, pals-31, gpa-9, lpd-9, pab-1, rmd-2, reps-1, smd-1, ugt-13, vps-32.1, coq-1,
fbxc-29, tufm-1, ahsa-1, lsy-2, irg-7, acs-17, gsp-2, unc-37, mcm-10, ppfr-2, cap-1, fat-6, ndc-80, mys-4, idh-1, ctg-1, rsp-7, cnnm-2, erfa-1, prp-19, snf-6, taf-12, ccch-1, srh-2, dpy-27,
sta-2, sec-22, zip-9, set-6, hars-1, orc-5, tba-4, taf-11.3, nhr-21, micu-1, lys-1, nhr-16, fzr-1, acdh-9, cbp-3, cest-10, hrg-3, sec-61.G, eif-3.I, fbxa-90, pals-14, pgp-1, tyms-1, spd-5, gbas-1,
nhr-130, eef-1A.1, scc-3, xnp-1, pkn-1, spe-39, slc-36.5, rps-17, skpo-2, hizr-1, hmg-11, ttr-49, fncm-1, clec-42, ptr-8, cyp-34A10, cup-2, ran-2, tba-2, nhr-28, ept-1, cox-5B, mcm-2, dpy-6, slc-30A5,
chch-3, ifbp-1, dhhc-14, hrpf-1, sqv-1, arrd-18, dpy-10, rps-13, farl-11, mrg-1, mrps-7, sod-4, ttc-36, grl-11, clec-186, nape-1, hsr-9, rps-29, efl-3, set-16, wht-1, rps-26, atp-5, dhs-30, snpc-3.4,
sma-2, ipla-7, nhr-4, nhr-115, lec-2, cic-1, nhr-49, act-2, atg9, pgap-3, ptps-1, nhr-68, hsp-60, emc-6, mre-11, lips-10, deb-1, gpx-7, vps-2, srz-56, mig-10, lys-2, taap-1, pdi-6, dus-2,
lim-8, lgl-1, dys-1, vps-35, ska-1, uba-5, emre-1, mes-2, sid-2, tcab-1, nhr-135, clec-89, mbf-1, madf-9, stn-2, gst-44, ttr-46, prx-3, ima-1, sar-1, abhd-5.2, ttll-15, clec-173, aagr-2, dnj-29,
hrpa-1, glr-6, sup-36, slc-25A37, srlf-36, lgc-52, mrpl-9, fbxc-58, mans-1, tfg-1, dnj-19, hum-2, nas-29, gly-20, mtx-1, cct-8, tbc-1, fubl-2, hmgr-1, gst-28, kbp-5, npp-12, lpd-7, rad-54.L2, col-71,
tag-280, vha-19, smk-1, ctg-2, irg-1, cmd-1, crml-1, mrs-2, ubr-4, let-858, rps-3A, ech-8, nhr-104, tag-77, metl-1, sly-1, cogc-2, his-2, nas-39, gstk-1, nhr-22, apr-1, vha-16, allo-1, asp-12,
rin-1, rpl-41.2, set-21, SRP54, clec-61, nhr-8, rom-5, nmat-2, ugt-8, clec-76, zipt-2.1, fmo-5, dnc-4, rsp-5, fbxa-137, drr-1, rpl-17, ufd-1, oac-7, mog-4, lin-49, clec-56, atg-9, zyg-1, rpl-11.2,
dct-16, cyp-25A1, fbxa-128, oac-46, rps-28, ero-1, rbbp-5, rsr-1, ufd-3, nhx-5, nubp-1, sup-17, timm-23, cyp-13A4, smg-8, algn-6, supr-1, fbxa-27, bath-36, pkc-1, sago-1, sqv-6, hat-1, best-24, clec-41,
zip-5, fkb-6, clu-1, nduf-7, haf-6, gyf-1, glrx-10, mtm-3, add-2, nhr-227, lyst-1, bath-40, vdac-1, bckd-1B, letm-1, fau-1, gpa-12, rpl-18, hmit-1.3, bath-38, rpl-23A.2, zip-11, atm-1, snf-12, mtch-1,
sdhd-1, kbrl-1, col-142, skr-5, fbxa-163, toe-2, ttr-3, cdgs-1, dhs-6, lbp-6, nspc-17, hxk-3, mtm-9, rab-11.1, hpo-6, ech-9, mdt-8, mccc-1, zmp-3, tufm-2, dpy-23, trx-3, col-160, hrpk-1, edc-4,
abtm-1, sqst-5, rfp-1, csc-1, mca-3, fbxc-36, eif-2Bdelta, mrck-1, vrp-1, egl-4, mrpl-1, pbs-1, lsm-5, clec-65, ile-2, arp-11, paqr-1, del-5, nlp-34, vps-36, pptr-2, car-1, hmg-6, tos-1, sec-61.B,
col-117, paqr-2, fbxa-82, trpp-9, aakg-1, rpl-38, srh-237, apl-1, cpr-4, oac-57, sws-1, cpg-3, kat-1, act-1, ran-5, pat-4, clec-148, rpsa-1, frg-1, scav-3, acr-11, fnta-1, tag-353, let-526, folt-2,
unc-51, brp-1, kqt-2, dre-1, apm-1, alg-2, nefr-1, rab-7, eif-1.A, gst-43, sel-10, swt-6, zig-9, trap-3, fpn-1.1, acs-2, dcaf-1, attf-3, par-2, sec-10, daf-19, tom-1, lsm-7, nhr-60, pmt-1,
nhr-152, zwl-1, moe-3, cct-6, knl-3, ctsa-1.2, ceclc-5, pals-32, sep-1, kin-3, cyp-13A5, pin-2, fbxa-25, orc-1, ubc-7, atx-2, gen-1, rpn-5, mekk-3, ugt-38, eif-3.J, ugt-62, hipr-1, his-24, agt-2,
nduf-9, hrpf-2, snr-3, hum-8, cth-1, dct-6, nhr-31, fum-1, vps-37, clec-170, mpst-3, math-41, acs-21, lsy-22, snx-6, fbxa-26, rbm-39, mrt-2, slcr-46.1, nhr-48, clec-51, pinn-1, ttr-59, tag-325, his-72,
ugt-64, srv-1, dod-22, apc-2, ndx-6, cpz-1, rpl-8, rpl-32, cyp-25A2, clec-47, twk-1, calf-1, dct-17, nhr-132, mab-10, col-185, spe-21, akt-2, srd-26, best-7, rbm-25, C51G7.1, rpl-6, clec-49, fbxa-4,
itr-1, pqn-65, fkb-5, cox-5A, twk-25, epg-8, col-170, cdc-48.1, ham-2, mdt-22, rnf-145, rpn-13, mrpl-45, slc-25A46, pals-24, fubl-3, nhr-94, galt-1, lea-1, trhr-1, aco-2, cyld-1, exoc-7, hrg-6, gna-1,
krr-1, col-175, rpl-23, elo-9, islo-1, lipl-2, lgg-1, gst-19, ttr-51, irx-1, fbxa-59, smg-1, cdc-14, fkb-3, ceclc-1, ugt-49, sqst-2, pha-4, pals-20, rbg-2, madf-6, col-39, hmbx-1, vha-13, lit-1,
mff-2, gck-1, lido-16, sir-2.1, nfi-1, pas-3, cdr-4, pes-9, klf-3, acaa-2, lpd-3, cest-13, pck-2, fbxa-189, nol-6, pbrm-1, sdz-8, atp-3, ttr-8, ima-2, gly-5, smu-1, tatn-1, cyp-29A2, rgs-5,
nas-9, cytb-5.1, nhr-143, osm-11, zyg-11, vha-9, mrps-31, rpl-24, ubxn-1, imb-2, cox-6B, klc-1, gcc-1, rplp-0, hsp-16.2, arid-1, clpp-1, eif-1, cept-1, pkd-2, cyp-14A4, npr-30, cyp-13B1, sars-2, spin-1,
nhr-173, fat-3, aat-3, gcn-1, rsy-1, lon-2, fbxc-7, dod-19, nifk-1, nmt-1, lron-8, dhc-3, gfi-1, ftt-2, cyp-13A7, cnk-1, mev-1, acdh-7, psa-3, piki-1, sdha-1, plin-1, lmd-1, spc-1, sur-2,
nlp-4, rpb-4, clec-67, nhr-19, dnj-11, gta-1, fbxb-84, rpoa-2, ccf-1, eif-3.E, uri-1, col-63, icd-1, flr-4, czw-1, oaz-1, fkb-1, clec-75, fbp-1, pals-15, sgca-1, eef-1B.2, obr-4, pqn-20, rpl-12,
wve-1, arrd-19, spg-7, adk-1, idhb-1, grp-1, dhhc-10, noca-1, glb-5, uggt-2, asah-1, rack-1, cyp-25A3, mtss-1, txdc-12.2, twk-33, rilp-1, haf-7, rfc-4, acd-3, mnk, cdf-2, pisy-1, mak-2, tomm-70,
pud-3, scav-4, maf-1, nsf-1, romo-1, emb-8, acly-2, haf-3, atp-2, ife-3, gba-1, acy-1, tbc-14, nhr-119, ras-2, ssup-72, cyc-2.1, bcl-11, glo-4, uig-1, ucr-1, fbxb-7, mans-3, oac-32, lbp-9,
fbxa-3, cdk-7, pccb-1, cyp-32B1, comt-2, ostd-1, sptl-1, nhl-2, nhx-3, fld-1, nhr-84, tag-342, ceh-37, pfd-1, tyr-3, mrpl-23, tax-6, rbg-3, madf-8, nrde-2, athp-1, ppk-3, lig-1, ets-10, cyc-1,
sto-4, adsl-1, adm-4, rbc-1, eor-2, gpdh-3, prpf-4, gly-8, dnj-22, nfx-1, dhs-2, ugt-22, tceb-3, scav-2, acl-7, aagr-1, snf-11, simr-1, ztf-13, pifk-1B, ugt-43, tsp-2, npp-1, pptr-1, gst-42,
rab-1, cyp-35B2, mif-2, coh-1, mma-1, eat-17, ugt-11, cids-2, pfd-3, hrg-2, fln-2, rbm-7, cyp-33C8, tag-343, pgp-9, ent-4, ugt-26, clsp-1, fust-1, ints-5, tag-322, nbet-1, fars-1, nlp-31, ncbp-1,
ima-3, mis-12, ttr-15, nep-26, anp-1, swsn-4, sti-1, egg-5, fbxa-72, srh-166, comt-3, aman-2, apa-2, ifc-1, nhr-40, unc-69, nhr-3, kgb-2, tag-281, plpp-1.2, dpy-5, glna-1, ajm-1, thn-1, hpo-8,
btf-1, asp-7, col-88, vab-8, mlk-1, lsm-1, got-1.2, ppm-1.G, ugt-61, mec-17, mig-38, acs-19, chup-1, dsc-4, pkc-2, sma-3, nhr-97, rskn-2, iff-1, spp-18, glit-1, swt-4, fbxa-138, icd-2, math-20,
enri-1, nrf-6, ztf-7, sqv-3, dnc-1, ccm-2, lpd-2, copg-1, tofu-1, ccz-1, cgr-1, gob-1, cest-35.2, nhr-92, C51G7.4, bcc-1, ugt-44, comt-4, twk-10, smu-2, acds-10, pfas-1, rpl-26, atat-2, ugt-23,
bir-2, fbxa-79, nhr-34, hrpu-2, ttr-33, mig-22, ugt-47, rft-1, ina-1, pept-1, nipi-3, fbxa-76, vem-1, fli-1, twk-26, algn-14, lin-15B, hpk-1, baf-1, prx-1, amt-4, dad-1, clec-26, ugt-14, unc-23,
drd-1, cpf-2, grsp-3, nfyc-1, oac-54, sma-10, cest-34, syx-5, tep-1, snr-2, mai-1, mdt-1.2, irg-3, pqn-18, gpx-1, cct-1, mce-1, nhr-207, rpl-5, rbm-5, gst-26, nhr-136, aakg-4, cyp-13A11, mlc-2,
nuo-1, his-1, patr-1, aagr-3, sta-1, grsp-1, xrep-4, arp-1, ugt-17, cdl-1, ceh-7, tbc-2, atrn-1, rpl-18A, acox-1.3, sftd-3, fbxa-143, mtcu-2, jmjc-1, let-805, atg-2, fbxa-158, btb-17, lys-7, bag-1,
dhrs-4, klp-18, rab-18, zipt-9, smcl-1, ctsa-3.1, psf-1, slc-36.3, dxbp-1, rps-23, catp-5, ogt-1, sli-1, mcd-1, nhr-205, set-17, tin-13, slc-17.5, ifg-1, xbx-6, nhr-134, mus-101, psd-1, top-2, acl-1,
efa-6, nhr-42, praf-3, gex-3, znf-598, serp-1.2, elt-2, mct-6, knl-1, lys-4, ceh-100, chil-24, impt-1, apb-1, rps-5, gly-12, nlp-28, gtbp-1, dnj-14, pqn-51, mics-1, chst-1, ceh-60, asp-13, com-1,
nhr-13, tbb-6, tmem-107, fbxa-9, vps-24, clec-86, gly-6, ints-4, ghi-1, nol-10, tbcd-1, ssb-1, vps-26, cogc-4, fbxb-85, nhr-291, frpr-5, rps-20, mpdu-1, btb-9, fbxa-6, ivns-1, plc-2, malt-1, nhr-65,
efl-1, stn-1, rskd-1, san-1, sdz-11, mrps-17, spe-48, vha-10, ppm-2, pqn-42, mms-19, csb-1, cpt-4, uba-1, trap-4, ufbp-1, lact-9, coa-5, endu-2, osta-3, eef-1B.1, hsp-6, mes-6, coa-3, abu-13,
clec-78, clec-50, hil-1, tipn-1, cyb-1, dpy-22, xtr-1, rop-1, mff-1, prmt-1, pbs-7, sqst-3, wdr-23, ethe-1, fbxa-73, clc-2, set-26, fbxa-50, col-91, spdl-1, clec-62, tmed-10, spp-5, acdh-3, syf-2,
pas-5, itsn-1, unc-76, alh-6, pqn-16, rpl-31, lin-22, bcat-1, maph-1.1, imph-1, gss-1, ephx-1, fbxa-31, epg-9, Y74C10AM.1, nlt-1, gtsf-1, acs-7, col-145, hsp-90, clh-1, nath-10, fkb-2, str-176, pyc-1,
fbxc-28, txbp-3, mel-46, samt-1, gst-21, col-2, sod-2, vig-1, tag-321, ugt-12, sax-7, gcsh-2, gldc-1, copa-1, npp-10, rnh-2, asic-2, nspd-7, lipl-5, cyp-37B1, acl-6, fkb-7, vab-10, fbxa-80, fut-2,
glc-2, ccch-3, snb-1, tasp-1, frm-4, rfth-1, exos-8, nhr-177, met-1, serp-1.1, gmeb-1, polh-1, eea-1, srr-10, nhr-213, nsun-5, tag-244, ifo-1, gmps-1, faah-2, cpz-2, ncs-3, dpyd-1, aagr-4, anmt-1,
cyp-13A12, pqn-21, epg-6, mpk-2, asm-2, aass-1, cest-5.2, erp-44.1, trak-1, dna-2, srr-2, mcrs-1, try-3, gck-4, xbp-1, cyp-33C6, clec-63, clh-5, zfp-1, nol-56, vnut-1, cyp-13A10, adh-1, gcy-28, unc-50,
maoc-1, magu-2, lov-1, hmg-1.1, zfp-3, clec-218, rde-3, ubc-3, clec-9, aldo-2, cnt-2, alh-10, slc-36.2, nhr-203, hcf-1, nsy-1, trpl-2, kgb-1, unc-59, aat-1, cln-3.1, ints-2, git-1, arrd-22, ntl-3,
cap-2, taf-11.1, str-60, cld-9, fbxa-77, sms-2, fbxa-99, twk-46, grl-3, lin-39, sop-3, ttr-32, immt-1, ddx-17, hmgs-1, inx-13, sam-4, erh-1, arx-2, cfim-1, dgat-2, idha-1, pas-4, wip-1, pqn-54,
acs-1, afmd-2, sfxn-1.5, mif-4, fbxb-58, btbd-10, spn-4, utp-20, ttm-1, nkb-3, aex-4, prx-6, pkg-2, pmk-2, mdh-2, nhr-17, dpy-8, mrpl-47, phb-1, phb-2, cah-3, suox-1, sin-3, cey-4, nhr-35,
ify-1, wee-1.3, hif-1, skr-3, cest-1.2, unc-95, hmit-1.1, clec-104, snx-1, asp-8, dab-1, taf-8, sec-24.1, mrp-2, tbb-1, mab-3, tsp-1, snx-13, gsr-1, immp-1, hgo-1, ksr-2, nhr-32, oga-1, lin-36,
tag-297, swsn-1, sptl-2, egl-13, daf-4, aakb-2, prcc-1, cest-32, lpr-4, ins-12, btb-16, gex-2, ugt-33, cest-2.2, dyn-1, dpy-3, sms-1, zip-10, asp-6, lin-28, sptf-2, rap-2, pgp-6, tag-65, lipl-3,
tent-5, fbxa-105, sod-1, rpl-30, kynu-1, pri-2, gbf-1, crim-1, mmcm-1, epg-4, cysl-2, pha-2, clip-1, agef-1, xnd-1, slc-17.6, rabn-5, uev-1, skr-19, scav-6, lec-12, sec-3, pash-1, twk-23, ltah-1.1,
mrpl-49, hecd-1, hyl-2, clec-258, atg-16.1, lec-10, ubc-9, skr-21, hmp-1, kri-1, stdh-2, pak-2, xol-1, copz-1, clec-210, mpz-5, pals-6, ncl-1, emb-5, cest-17, folt-3, ptp-1, sri-5, ugt-51, haf-9,
usp-3, ced-12, trxr-1, plk-2, cgh-1, catp-1, ugt-48, col-38, sbp-1, stam-1, sms-3, vha-1, kle-2, isy-1, rfip-1, myo-3, abhd-3.2, tsp-9, ech-1.1, ugt-6, cyp-32A1, rpl-15, saeg-1, ugt-41, gst-13,
kcnl-4, cdap-2, ugt-66, rnr-1, lin-9, cyn-3, cpsf-1, nhr-105, akir-1, rpl-9, dct-11, rsp-6, lig-4, spds-1, nhr-120, rpl-14, let-383, hcp-1, pid-3, cyp-34A8, vps-51, srh-74, dct-18, dlat-1, klf-1,
nhr-255, best-18, rig-6, idh-2, nhr-208, smgl-2, cat-4, aqp-10, wht-3, rps-21, pkc-3, asp-1, act-5, etr-1, nhr-247, dnj-16, atad-3, ech-5, tpp-2, npp-14, lim-9, nhr-133, hinf-1, ash-2, his-48,
pacs-1, egl-27, cyn-10, sgt-1, ugt-1, fbxb-72, cyp-33C9, seip-1, rps-9, hrg-7, lat-1, oac-6, cdr-6, nhr-108, dlhd-1, gst-24, tra-1, ugt-46, lnp-1, vps-45, ant-1.2, rpn-2, gst-32, arv-1, rpl-7,
prk-1, ddb-1, larp-1, hira-1, vpr-1, atg-18, dod-6, gcy-33, nhr-85, dpm-3, nhr-79, dyf-2, rpl-4, gst-29, acbp-1, cest-9.1, FKBP-2, marc-6, rps-10, did-2, nrfl-1, clec-53, cyp-13A6, ttr-18, exo-1,
nol-58, tig-2, fbxc-33, rpl-3, fah-1, txdc-12.1, gei-8, mct-3, elo-5, nxt-1, txt-5, cyp-33C12, cest-4, lbp-5, ttc-4, mlt-8, ugt-2, ugt-4, dhs-28, ced-5, lact-2, srg-20, nhr-90, eri-12, fbf-2,
dhs-3, tin-9.2, hint-3, aex-1, grd-1, cpl-1, spp-1, rgba-1, pqn-37, let-70, cyp-33E1, num-1, pigl-1, gst-20, fcho-1, ptr-6, ceeh-1, rpl-13, kcc-1, oac-49, col-10, cyd-1, lem-4, cyp-33C1, lsy-13,
dhhc-7, hgap-2, nmgp-1, ptrn-1, arrd-14, spe-17, uaf-2, rbmx-2, nhr-56, ets-4, rib-1, gst-27, mam-2, pqn-92, dhs-11, gst-6, mltn-1, abhd-5.1, wts-1, clec-150, cest-5.1, aars-1, mig-15, decr-1.1, adr-1,
hgrs-1, nhr-64, nas-24, ugt-19, ftn-1, cyp-13A1, nucb-1, ran-4, sec-12, ubh-4, ipla-6, fbxa-55, paf-2, srh-35, swsn-9, dagl-2, cyk-3, fbxa-136, gbb-1, sax-2, blos-1, erm-1, fbxa-134, sym-2, scl-2,
ttc-37, glc-1, gfi-3, zipt-7.2, slc-25A42, ppm-1.A, pcp-1, acer-1, max-2, math-39, nhr-273, ech-2, mask-1, zip-12, pals-2, rsp-1, nrde-4, prx-11, nhr-109, copd-1, ubr-5, disl-2, tmbi-4, cest-25, myrf-1,
lsy-12, atfs-1, sid-1, nhr-142, lmp-2, ced-9, best-23, ref-1, lin-25, arrd-7, nola-3, unc-94, emb-4, pnp-1, sas-6, pcrg-1, spe-42, phip-1, dlg-1, duxl-1, pmp-2, urm-1, nhr-99, bcmo-1, acl-8,
taf-5, phf-14, dnj-13, pcaf-1, fbxa-54, ent-6, mboa-2, col-144, imb-3, daf-36, srh-83, trpl-5, srx-76, mdt-6, mtm-5, clec-43, lfe-2, cccp-1, thoc-5, ragc-1, dur-1, cyp-13A8, elo-1, hda-1, hsp-1,
ruvb-2, nlp-8, lact-3, cnt-1, unc-112, txt-13, nep-22, dhs-23, faah-3, cutl-15, srw-54, ints-11, rpb-11, pgp-13, grsp-2, clec-48, hprt-1, metl-2, srh-89, oac-3, daf-5, rsks-1, sel-5, ncx-6, lsl-1,
swsn-6, eat-6, sdc-1, dcap-2, rbc-2, hpo-34, paa-1, rpl-35A, unc-40, suds-3, tlp-1, cup-14, sre-23, nhr-182, ccdc-47, cdk-9, pry-1, daf-31, usp-39, iscu-1, hpo-18, clec-265, hrpu-1, cnb-1, dct-8,
ess-2, chpf-2, daf-16, ddx-15, math-44, egl-9, nhr-178, ttr-37, acs-22, maea-1, phf-10, strl-1, rme-1, eif-2beta, pals-23, kbp-4, chmp-7, tir-1, tald-1, ptr-24, gpx-6, pmp-5, mdf-2, pcp-4, ech-1.2,
sta, hst-2, abl-1, srh-76, cua-1, snu-66, alh-12, syp-2, dao-4, ceh-93, srr-4, wht-2, rib-2, algn-13, ife-2, sodh-2, spd-1, mrpl-15, vha-8, swt-3, rol-3, hil-7, pod-2, ubc-12, srd-44,
pole-1, alh-13, jtr-1, pdr-1, nhr-256, zipt-2.3, ras-1, plp-2, pgp-2, daf-8, gpa-17, rad-51, txdc-9, sgk-1, ttr-2, pcs-1, unc-43, misc-1, dbt-1, cyp-35A5, ruvb-1, otpl-3, igdb-2, mec-10, cyp-33A1,
efk-1, gon-4, cyn-8, acp-5, cyp-33C3, wdr-48, vha-12, act-3, gpdh-1, prp-31, ins-7, math-15, tag-96, cyp-29A4, fbxa-24, asb-2, unc-85, nsun-1, gpap-1, mboa-6, irg-2, zip-2, lgc-43, rom-1, wdr-46,
srj-49, eif-3.C, cox-4, pqn-72, npp-22, amx-1, ugt-5, ran-1, fcd-2, nuaf-1, rpl-22, tank-1, nhr-131, gei-6, ifc-2, rmh-2, cye-1, rme-4, acs-11, isw-1, cyp-35A2, math-37, gad-1, selt-1.1, nstp-8,
cts-1, clec-126, cyp-13A3, fmo-3, rps-25, fkh-7, kel-1, cku-80, nhr-201, tctn-1, hpo-9, isp-1, ani-1, nap-1, srh-70, cyp-33C5, tag-266, cima-1, natb-1, cyp-29A3, fbl-1, pdi-2, lgg-3, srh-16, str-249,
math-45, sma-6, oac-14, sas-7, oatr-1, egl-21, unc-11, cdc-50.B, taf-6.2, clec-168, hpo-15, gsp-1, tat-4, eef-2, msp-38, rps-15A, srw-85, srpa-68, ekl-4, tat-1, rpl-28, C15C8.7, tre-1, imp-2, crn-1,
vha-14, frm-10, sec-16A.1, smc-5, pph-4.1, daf-15, fntb-1, lev-9, che-10, cox-6C, hxk-2, col-147, dld-1, cyp-35C1, cash-1, rpt-4, teg-1, acox-1.4, nspa-5, stau-1, hrg-1, npp-19, fbxa-190, mob-3, vbh-1,
siah-1, swp-1, ugt-7, unc-70, attf-2, pgp-12, cyl-1, epc-1, eif-2Bbeta, exos-2, gst-7, cdc-6, gba-4, endu-1, madf-2, nhx-2, brc-1, pqn-80, atic-1, ech-6, lin-46, bath-46, pac-1, nhx-6, mcm-7,
smgl-1, imp-3, srz-62, swd-2.2, nhr-212, tomm-20, akap-1, cel-1, nasp-2, acdh-11, tiar-2, eef-1G, let-504, pabp-2, frm-2, prmt-6, bli-2, bet-2, mxl-1, aex-5, ile-1, alh-8, lap-2, bli-6, dao-5,
rpl-37A, mgat2, glb-1, acs-14, eor-1, mpz-3, tiar-1, cdr-1, csn-1, rom-4, hsp-16.41, hlh-30, pho-14, rps-24, ubxn-2, nhr-238, scc-1, saps-1, pbs-3, col-151, klo-2, rpb-7, alh-9, lin-13, sel-9,
atgp-1, gsa-1, haf-4, hacd-1, cgt-2, rsu-1, npp-15, pmt-2, gdh-1, asd-2, phm-2, nhr-12, clec-227, bgal-2, cpi-1, ints-9, gfi-2, lap-1, dod-3, hrde-4, rnf-1, dhhc-9, rps-7, mbk-2, myrf-2,
rps-11, inx-12, fpn-1.2, mcm-4, srw-86, nhr-69, nhr-170, spr-2, nhr-11, mig-1, rad-23, rpa-2, clec-107, comt-5
